Organism: Homo sapiens
Source: ChEA3 tissue library, fibroblast
Content: genes co-expressed with the factor in samples of this tissue

Co-expressed genes (300):
RP11-983G14.5, OR4C9P, OR11H4, PRSS58, BECN1P2, OR4A46P, CT45A2, RP3-492P14.2, CTD-2343P13.1, TARS2P1, OR52E6, C7orf33, OR10T2, RP11-638L3.2, CH507-236L23.4, USP17L18, IGHV3-57, IFNWP18, RP13-977E11.1, OR4A18P, OR4C14P, CTD-2564P9.3, RP4-555N2.4, AC092646.1, IGHEP1,
IGKV1-37, AC062016.3, UGT2B25P, AC016907.2, OR6C74, RP11-589F4.2, TSPY10, OR13C8, OR5L2, AC012075.1, RP11-127H13.1, RP11-983G14.2, ANKRD26P2, VN1R9P, AC079776.6, RP11-810K23.10, ZNF285CP, MTCYBP20, CLDN25, IGHV1OR15-3, AC006022.4, MAGEA7P, OR7E8P, CCDC166, IGHV3-42,
RP11-61D1.3, RP1-272E8.2, OR1X5P, RP11-813N20.2, FAM90A6P, RP11-266I3.9, KRTAP12-2, RP11-775A1.2, TRIM43CP, AGGF1P4, OR4A43P, KRTAP4-6, AC016908.1, OR4V1P, AP001425.14, MTND2P11, GLYATL3, RP11-91K8.4, RP11-554D14.1, FAM90A14, EIF2AP4, DUX4L20, DUX4L22, DUX4L23, DUX4L24,
RAC1P8, OR6B2, FAM90A5, OR4G1P, CYP11B2, CRYAA, CBLN4, CSHL1, RP11-60C6.3, KRTAP10-5, RP11-500M10.1, WBP1LP1, RP11-59E19.3, MGAT2P2, SLITRK2, DUX4L25, RP11-646J21.7, OR2M5, FNDC3CP, GSTA7P, GCSHP1, DSCR4, OR5M8, VN1R96P, GUCA2B,
RP11-402P6.15, GTF2IP3, RNASE9, OR7E25P, IL22RA2, SPATA31D2P, RP11-368M16.10, OR4K1, OR4D11, HM190170.1, CEACAM18, LRIT2, GHC-602D8.2, OR9A1P, TNP2, MTND4P34, RP11-81M19.1, SSU72L2, RP11-68L18.2, AC007115.3, STATH, MAGEB16, RP11-90K18.1, NXNP1, THAP12P5,
RP11-536C10.20, SALL4P2, NKX6-3, MROH2A, RP11-659P15.2, VN1R5, RP11-321E2.8, RP11-314A15.2, RP11-126O22.4, CTC-344H19.6, OR1G1, CLDN17, MS4A8, RP11-382F24.1, SPPL2C, NIPA2P1, UGT2A3, SLC38A8, DUX4L35, TRIM49D2, OR2M4, OR4D7P, SCGB1D1, PGBP, CICP18,
OR9L1P, EXOGP1, REXO1L12P, FGF3, NMNAT1P2, TSPY3, RP11-294C11.1, EIF4BP4, AC103564.6, GOLGA8CP, BSNDP4, RP11-1360M22.2, SIGLEC28P, RP11-810K23.6, CCDC63, RP13-266I11.1, AC073135.8, CICP6, OR52M2P, AC079355.1, FOXD4L4, AC069513.1, AC098826.5, CCDC187, CENPUP1,
DUX4L16, GOLGA6B, CLEC19A, MYO5BP2, RP11-404F10.6, OR2Y1, AGGF1P5, ZDHHC20P4, TUBA3GP, UGT2B26P, PPP1R14BP5, PVALEF, MAGEA11, RP11-342M3.2, PTCD2P2, TCP10L3, MRGPRX4, PHB1P17, KRABD5P1, CXCR2P1, PPP1R26P4, CTD-2557P19.4, FAM90A27P, SFTPA1, POM121L8P,
SLC9B1P2, FAM90A24, GGT3P, ZNF209P, TGM7, PRR20C, TACC1P1, APOBEC1, LCN6, FAM47B, TRPC7, RESP18, SERPINA4, NLRP13, KCNK4, SLC22A24, TAS2R62P, RP11-603B13.1, RP11-119H12.3, CH507-210P18.3, GPR6, OR7E121P, SLC2A3P2, RP4-614C10.3, ACTRT1,
TRIML1, RP11-216M21.4, RP11-335L23.2, AC111200.7, REG1B, LRIT1, SLC22A8, RP11-203F10.1, MTND5P27, RP1-300I2.2, LIPF, RP11-399D15.1, TUBA3C, CALCA, KRT37, OR10AD1, CCNB2P1, CTC-235G5.2, ZNF971P, RP11-643A5.1, RP11-463J7.1, RP13-359K18.1, NENFP3, GAS2L1P2, MTND5P34,
RP11-774G5.1, WNT1, RP11-265D19.8, RP11-758H6.1, MTCYBP8, IGHV1OR15-9, RP11-107P7.2, AF003529.2, ZNF705EP, OR5AQ1P, RP11-550A9.1, RP11-123G9.1, MTCYBP29, UBTFL5, VN1R35P, RP11-323K10.1, OR11H5P, IGHV3OR16-16, TUBBP11, CEACAMP3, CTC-394G3.2, KNOP1P5, B4GALNT2P1, VN1R66P, DEFB106A,
OR4C11, RP5-1025A1.2, RP11-1109M24.15, RP11-536P16.5, RBMY1J, DRD5P2, YRDCP3, RPS2P25, OR8A3P, SAPCD2P4, SLC17A3, RP11-521C20.1, RP11-188P8.3, CDK2AP2P3, RP1-164L12.1, RP11-468N14.09, OR5M1, RIOK3P1, MTCO2P6, RP11-728D14.6, SSR1P1, TRAV14DV4, RP11-366N18.2, RP11-312A15.1, OR5AP1P

Transcription factor: ANHX (anomalous homeobox)
